SNAPC1
Homo sapiens, Harmonizome dataset Pathway Commons Protein-Protein Interactions

small nuclear RNA activating complex, polypeptide 1, 43kDa.  (NCBI Entrez Gene Database, 6617)

Link: http://www.ncbi.nlm.nih.gov/gene/6617
Set type: interacting protein
Association: protein-protein associations from low-throughput or high-throughput protein-protein interaction data
Measurement: association by data aggregation

Genes (16):
- NRF1 (nuclear respiratory factor 1)
- NR2E3 (nuclear receptor subfamily 2 group E member 3)
- SNAPC4 (small nuclear RNA activating complex polypeptide 4)
- TAF1 (TATA-box binding protein associated factor 1)
- SNAPC3 (small nuclear RNA activating complex polypeptide 3)
- TBP (TATA-box binding protein)
- RB1 (RB transcriptional corepressor 1)
- UBC (ubiquitin C)
- HNF4A (hepatocyte nuclear factor 4 alpha)
- RHOXF2 (Rhox homeobox family member 2)
- SNAPC2 (small nuclear RNA activating complex polypeptide 2)
- MAX (MYC associated transcriptional regulator X)
- TRIM29 (tripartite motif containing 29)
- HOXA10 (homeobox A10)
- MYC (MYC proto-oncogene, bHLH transcription factor)
- SNAPC5 (small nuclear RNA activating complex polypeptide 5)
